# Endothelial Cell Of artery - Liver

Organism: Homo sapiens
Source: Enrichr library HuBMAP ASCTplusB augmented 2022
Set type: marker genes of a cell type
Resource: https://hubmapconsortium.github.io/ccf-asct-reporter/

Genes (102):
RBMS3, ADA2, ZMAT1, FLT4, FILIP1, LMO2, SYNPO2, ERG, VSTM4, GJA4, GPR4, EXOC3L2, TM4SF18, GIMAP6, AEBP1, HECW2, MYCT1, PCDH12, LRRC32, FLI1, ADCY4, PECAM1, ACVRL1, FBXL7, SH2D3C,
RGS5, SHROOM4, ECSCR, SHE, TMEM255B, BCL6B, DIPK2B, VWF, NOTCH4, PLVAP, SLC8A1, GJA5, GIMAP8, LILRB5, APLNR, CDH5, IRAG1, EMCN, ADGRF5, RHOJ, ARHGEF15, SCARF1, CLEC14A, CYRIA, FXYD6,
LAIR1, MGP, FGD2, PRELP, BTNL9, ELN, TMEM204, NHSL2, CD93, LHFPL6, PLCB2, RNASE1, CYTH4, ABI3, AQP1, CLEC1A, NFASC, FEZ1, GIMAP4, GMFG, CD34, ZSCAN18, RERG, CYYR1, ARHGEF6,
MEF2C, GIMAP1, PPP1R16B, SPARCL1, KDR, CALCRL, TMEM273, C1orf54, ABCA9, LDB2, GGTA1P, PDE1B, ST8SIA4, FGD5, MMRN2, PREX2, SLFN11, TIE1, RCSD1, JAM2, HLA-DPA1, FLT1, ARHGAP25, HLA-DPB1, NCKAP1L,
ITPKB, HCLS1
